Organism: Xenopus laevis
Source: Gene Ontology annotations
Aspect: molecular function
Evidence codes: IDA direct assay; IEA electronic annotation

Genes annotated directly (5):
- dck.1l.L: enables, IEA
- dck.2.L: enables, IDA PMID:27906638; IEA
- dck.L: enables, IDA PMID:27906638; IEA
- dck.S: enables, IEA
- dguok.L: enables, IDA PMID:27906638; IEA

GO term: deoxyguanosine kinase activity
Catalysis of the reaction: 2'-deoxyguanosine + ATP = ADP + dGMP + 2 H+.
Identifier: GO:0004138
Parent terms: is a deoxynucleoside kinase activity
